TG(18:4(6Z,9Z,12Z,15Z)/16:1(9Z)/20:5(5Z,8Z,11Z,14Z,17Z))
Homo sapiens, Harmonizome dataset HMDB Metabolites of Enzymes

Link: http://www.hmdb.ca/metabolites/HMDB55407
Set type: metabolite
Association: protein-metabolite associations by manual literature curation
Measurement: association by literature curation

Genes (34):
APOA1, APOA4, APOA5, APOB, APOC3, APOE, CD36, CEL, CES1, CETP, CPT1A, CPT1B, CPT2, DGAT1, DGAT2, LIPA, LIPC, LIPE, LIPF, LIPG, LPL, MGLL, MOGAT1, MOGAT2, MOGAT3,
MTTP, P4HB, PLB1, PNLIP, PNLIPRP1, PNLIPRP2, PNPLA3, PNPLA4, SLC27A1
